Organism: Homo sapiens
Source: Gene Ontology annotations
Aspect: molecular function
Evidence codes: IDA direct assay; IEA electronic annotation

Genes annotated directly (1):
- DOT1L (DOT1 like histone lysine methyltransferase): enables, IDA PMID:12123582; IDA PMID:38129415; IDA PMID:38503750; IEA

GO term: histone H3K79 trimethyltransferase activity
Catalysis of the reaction: L-lysyl79-[histone H3] + 3 S-adenosyl-L-methionine = 3 H+ + N6,N6,N6-trimethyl-L-lysyl79-[histone H3] + 3 S-adenosyl-L-homocysteine. This reaction is the successive addition of up to three methyl group to the lysine residue at position 79 of the histone H3 protein, producing H3K79me3.
Identifier: GO:0140956
Synonyms: histone H3K79 trimethylase activity; histone lysine N-trimethyltransferase activity (H3-K79 specific); histone trimethylase activity (H3-K79 specific); histone trimethyltransferase activity (H3-K79 specific); histone-H3K79 trimethyltransferase activity
Parent terms: is a histone H3K79 methyltransferase activity
